sodium ion transmembrane transporter activity
Sus scrofa, Gene Ontology annotations

Enables the transfer of sodium ions (Na+) from one side of a membrane to the other.

Identifier: GO:0015081
Synonyms: sodium transporter activity
Parent terms: is a metal ion transmembrane transporter activity
Child terms with annotated genes: sodium channel activity (50); calcium:sodium antiporter activity (9); P-type sodium transporter activity (5); solute:sodium symporter activity (65); sodium:proton antiporter activity (12); magnesium:sodium antiporter activity (2); sodium,bicarbonate:chloride antiporter activity (3)
Aspect: molecular function
Evidence codes: IBA biological aspect of ancestor; IEA electronic annotation

Genes annotated directly (4):
- SCNN1G (sodium channel epithelial 1 subunit gamma): contributes to, IEA
- CNNM4 (cyclin and CBS domain divalent metal cation transport mediator 4): enables, IBA; IEA
- SCNN1B (sodium channel epithelial 1 subunit beta): contributes to, IEA
- SCNN1A (sodium channel epithelial 1 subunit alpha): contributes to, IEA

Genes annotated directly: enables, IEA (5):
SLC12A3, SLC23A1, SLC4A10, SLC4A7, SLC4A8

Further genes annotated to more specific terms (135):
ATP1B1 SCN2B KCNK9 SCN9A SLC10A2 SLC6A8 SLC38A5 SLC4A9 SLC8A2 SLC6A14 SLC10A6 SLC13A5 HCN3 SLC6A3 SCN3A SLC5A5 SCN2A CACNA1G SLC24A4 SLC12A1 SLC28A1 P2RX7 TRPV3 SLC8B1 SLC13A3
ASIC4 SLC34A3 SCN10A TRPM5 SLC23A2 GRIN1 SLC9A3 CACNA1A SLC9B2 SLC6A1 SLC10A4 SLC28A3 SCN3B SLC5A11 CACNA1B SLC28A2 SLC6A11 SLC34A2 GRIK5 SLC6A12 SLC38A7 TMEM43 SLC9A8 SLC5A10 SLC20A2
NALCN SLC6A6 TPCN2 PKD2L1 SLC10A1 ATP1A2 SLC6A15 SLC10A3 SLC38A2 SCN5A SLC6A4 SLC9A7 HCN1 SPNS1 GRIK2 SLC41A1 SLC13A4 HCN2 SLC5A9 SLC24A5 SLC4A11 SLC9A5 CACNA1F TPCN1 SLC9A4
SLC1A7 ASIC2 SLC6A2 SLC34A1 SLC1A6 SLC17A8 SCN11A SLC6A20 KCNK1 ASIC3 SLC1A3 ASIC1 SLC6A9 SLC9C1 SLC13A2 SLC6A7 SLC41A3 CACNA1C ATP12A CACNA1I SLC5A12 HCN4 SLC5A8 SLC5A2 KCNK3
ATP1A4 SLC8A3 ASIC5 SLC9A2 GRIK3 SLC5A1 SLC1A1 SLC9A1 SLC24A1 SLC13A1 SLC12A2 SLC8A1 MFSD2A SLC5A3 SLC6A13 SLC5A4 SCN4B SCNN1D SLC1A2 LOC100620627 SLC6A5 SLC24A2 SLC24A3 SLC4A4 SCN4A
ATP1A1 PKD2 SLC5A6 SCN8A SCN1A SLC9A9 SLC18A2 SCN7A SLC9A6 SLC18A1
